Organism: Xenopus tropicalis
Source: Gene Ontology annotations
Aspect: cellular component
Evidence codes: IEA electronic annotation

Genes annotated directly (2):
- gmpr2: part of, IEA
- gmpr: part of, IEA

GO term: GMP reductase complex
An oxidoreductase complex which is capable of GMP reductase activity. It catalyses the irreversible reaction: GMP + 2 H+ + NADPH => IMP + NADP+ + NH4.
Identifier: GO:1902560
Parent terms: is a oxidoreductase complex
